Organism: Homo sapiens
Source: miEAA, miRTarBase mature

microRNAs (33):
- hsa-miR-101-3p
- hsa-miR-1283
- hsa-miR-1298-3p
- hsa-miR-187-5p
- hsa-miR-3126-3p
- hsa-miR-3128
- hsa-miR-3163
- hsa-miR-3191-5p
- hsa-miR-4720-5p
- hsa-miR-4742-3p
- hsa-miR-4799-3p
- hsa-miR-503-5p
- hsa-miR-548a-3p
- hsa-miR-548ac
- hsa-miR-548ae-3p
- hsa-miR-548ah-3p
- hsa-miR-548aj-3p
- hsa-miR-548am-3p
- hsa-miR-548aq-3p
- hsa-miR-548ar-3p
- hsa-miR-548az-3p
- hsa-miR-548bb-3p
- hsa-miR-548d-3p
- hsa-miR-548e-3p
- hsa-miR-548f-3p
- hsa-miR-548h-3p
- hsa-miR-548j-3p
- hsa-miR-548x-3p
- hsa-miR-548z
- hsa-miR-5571-5p
- hsa-miR-5588-5p
- hsa-miR-6868-5p
- hsa-miR-92a-3p

microRNA set: MRGBP
